# Sumatriptan

Organism: Homo sapiens
Source: Harmonizome dataset DrugBank Drug Targets
Set type: drug
Association: protein-drug associations by manual literature curation
Measurement: association by literature curation

A sulfonamide that consists of N,N-dimethyltryptamine bearing an additional (N-methylsulfamoyl)methyl substituent at position 5. Selective agonist for a vascular 5-HT1 receptor subtype (probably a member of the 5-HT1D family). (Chemical Entities of Biological Interest Ontology, CHEBI_10650)

Genes (9):
- SLCO1A2 (solute carrier organic anion transporter family member 1A2)
- HTR1B (5-hydroxytryptamine receptor 1B)
- HTR1A (5-hydroxytryptamine receptor 1A)
- HTR1F (5-hydroxytryptamine receptor 1F)
- HTR1D (5-hydroxytryptamine receptor 1D)
- ABCB1 (ATP binding cassette subfamily B member 1)
- SLCO1B1 (solute carrier organic anion transporter family member 1B1)
- ABCG2 (ATP binding cassette subfamily G member 2 (JR blood group))
- MAOA (monoamine oxidase A)

Link: http://www.drugbank.ca/drugs/DB00669
